# regulation of plasma lipoprotein particle levels

Organism: Homo sapiens
Source: miEAA, miRPathDB GO Biological process mature

microRNAs (3):
- hsa-miR-140-5p
- hsa-miR-365a-3p
- hsa-miR-744-5p
